Organism: Homo sapiens
Source: miEAA, GO Annotations indirect mature

microRNAs (156):
hsa-miR-593-3p, hsa-miR-6499-3p, hsa-miR-6779-5p, hsa-miR-6895-3p, hsa-miR-651-5p, hsa-miR-34b-3p, hsa-miR-20a-5p, hsa-miR-4701-3p, hsa-miR-302b-3p, hsa-miR-124-3p, hsa-miR-4719, hsa-miR-4483, hsa-miR-7851-3p, hsa-miR-301b-5p, hsa-miR-320a-3p, hsa-miR-17-3p, hsa-miR-24-3p, hsa-miR-6514-3p, hsa-miR-381-3p, hsa-miR-1827, hsa-miR-6847-3p, hsa-miR-1264, hsa-miR-105-5p, hsa-miR-320c, hsa-miR-3143,
hsa-miR-3921, hsa-miR-302c-5p, hsa-miR-513a-3p, hsa-miR-595, hsa-miR-6842-5p, hsa-miR-548ah-5p, hsa-miR-6500-3p, hsa-miR-520a-3p, hsa-miR-4796-3p, hsa-miR-1262, hsa-miR-6883-5p, hsa-miR-335-5p, hsa-miR-7106-5p, hsa-miR-6780a-5p, hsa-miR-520f-3p, hsa-miR-564, hsa-miR-320d, hsa-miR-3609, hsa-miR-181c-5p, hsa-miR-490-3p, hsa-miR-320e, hsa-miR-4766-5p, hsa-miR-146a-3p, hsa-miR-149-3p, hsa-miR-150-5p,
hsa-miR-513b-5p, hsa-miR-219a-2-3p, hsa-miR-3691-3p, hsa-miR-3689a-3p, hsa-miR-320b, hsa-miR-513c-3p, hsa-miR-181d-5p, hsa-miR-6511a-5p, hsa-miR-520e-3p, hsa-miR-3614-5p, hsa-miR-17-5p, hsa-miR-16-5p, hsa-miR-4728-5p, hsa-miR-487a-3p, hsa-miR-1293, hsa-miR-19b-3p, hsa-miR-298, hsa-miR-636, hsa-miR-1205, hsa-miR-6738-3p, hsa-miR-4284, hsa-miR-650, hsa-miR-586, hsa-miR-377-3p, hsa-miR-363-5p,
hsa-miR-214-5p, hsa-miR-3606-3p, hsa-miR-520d-3p, hsa-miR-539-3p, hsa-miR-1184, hsa-miR-6843-3p, hsa-miR-3192-5p, hsa-miR-106a-5p, hsa-miR-5589-5p, hsa-miR-6811-3p, hsa-miR-6848-3p, hsa-miR-383-3p, hsa-miR-186-5p, hsa-miR-3612, hsa-miR-6769b-5p, hsa-miR-6818-3p, hsa-miR-455-3p, hsa-miR-302e, hsa-miR-19a-3p, hsa-miR-4429, hsa-miR-4653-5p, hsa-miR-6766-5p, hsa-miR-1255b-2-3p, hsa-miR-7853-5p, hsa-miR-6736-5p,
hsa-miR-372-3p, hsa-miR-20b-5p, hsa-miR-4257, hsa-miR-1290, hsa-miR-302d-3p, hsa-miR-3158-5p, hsa-miR-181a-5p, hsa-miR-6756-5p, hsa-miR-2116-3p, hsa-miR-3689b-3p, hsa-miR-423-5p, hsa-miR-6785-5p, hsa-miR-532-3p, hsa-miR-6799-5p, hsa-miR-4743-5p, hsa-miR-519d-3p, hsa-miR-3689c, hsa-miR-301a-5p, hsa-miR-93-5p, hsa-miR-26b-5p, hsa-miR-6807-5p, hsa-miR-181b-5p, hsa-miR-4696, hsa-miR-302a-3p, hsa-miR-4713-5p,
hsa-miR-6823-5p, hsa-miR-33b-5p, hsa-miR-2681-5p, hsa-miR-544a, hsa-miR-6516-5p, hsa-miR-373-3p, hsa-miR-377-5p, hsa-miR-6776-5p, hsa-miR-5590-3p, hsa-miR-520c-3p, hsa-miR-2467-3p, hsa-miR-1273h-5p, hsa-miR-302c-3p, hsa-miR-526b-3p, hsa-miR-889-3p, hsa-miR-6847-5p, hsa-miR-142-5p, hsa-miR-1910-3p, hsa-miR-3127-5p, hsa-miR-30b-3p, hsa-miR-6741-5p, hsa-miR-6769a-5p, hsa-miR-6745, hsa-miR-323a-5p, hsa-miR-106b-5p,
hsa-miR-3678-3p, hsa-miR-520b-3p, hsa-miR-6814-5p, hsa-miR-5092, hsa-miR-541-5p, hsa-miR-6086

microRNA set: negative regulation of collateral sprouting (GO:0048671)
